Organism: Homo sapiens
Source: DGIdb

Targets (17):
- ADRA2A (adrenoceptor alpha 2A): TEND, TdgClinicalTrial
- CYP2C19 (cytochrome P450 family 2 subfamily C member 19): DTC
- PKM (pyruvate kinase M1/2): DTC
- ADRA1A (adrenoceptor alpha 1A): TEND, TdgClinicalTrial
- SLC6A3 (solute carrier family 6 member 3): TdgClinicalTrial
- CYP2D6 (cytochrome P450 family 2 subfamily D member 6 (gene/pseudogene)): DTC
- THPO (thrombopoietin): DTC
- CYP3A4 (cytochrome P450 family 3 subfamily A member 4): DTC
- ADRB2 (adrenoceptor beta 2): TEND
- CYP2C9 (cytochrome P450 family 2 subfamily C member 9): DTC
- ALOX15B (arachidonate 15-lipoxygenase type B): DTC
- SLC6A2 (solute carrier family 6 member 2): other/unknown; ChEMBL, TdgClinicalTrial
- HSD17B10 (hydroxysteroid 17-beta dehydrogenase 10): DTC
- SLC6A4 (solute carrier family 6 member 4): TdgClinicalTrial
- DRD2 (dopamine receptor D2): TTD
- ALOX15 (arachidonate 15-lipoxygenase): DTC
- GLA (galactosidase alpha): DTC

Compound: PSEUDOEPHEDRINE
